Gene set: PMC11021430__F7
Species: Homo sapiens
Database: Harmonizome dataset PFOCR Pathway Figure Associations 2024
Description: Representative scheme illustrating regulatory mechanisms of PTEN in HSCFs, SCs, ISCs and SSCs (Pathway Figure Optical Character Recognition, )
Study: PMC11021430
Link: https://pfocr.wikipathways.org/figures/PMC11021430__F7.html
Set type: pathway
Association: protein-pathway associations extracted from figures in published literature
Measurement: association by literature curation

Genes (14):
- ATG10 (autophagy related 10)
- KIT (KIT proto-oncogene, receptor tyrosine kinase)
- MAML1 (mastermind like transcriptional coactivator 1)
- EGFR (epidermal growth factor receptor)
- ATG3 (autophagy related 3)
- ATG12 (autophagy related 12)
- PTEN (phosphatase and tensin homolog)
- SRC (SRC proto-oncogene, non-receptor tyrosine kinase)
- ATG5 (autophagy related 5)
- KL (klotho)
- RET (ret proto-oncogene)
- ATG7 (autophagy related 7)
- BMP2 (bone morphogenetic protein 2)
- FOXO1 (forkhead box O1)
